microRNA set: NONHSAG054399
Species: Homo sapiens
Database: miEAA, NPInter mature

microRNAs (8):
hsa-miR-16-1-3p, hsa-miR-15b-5p, hsa-miR-195-3p, hsa-miR-424-5p, hsa-miR-497-3p, hsa-miR-103a-2-5p, hsa-miR-335-3p, hsa-miR-186-3p
